negative regulation of mitotic cell cycle (GO:0045930)
Drosophila melanogaster, FlyEnrichr library GO Biological Process 2018

Set type: genes annotated to a Gene Ontology biological process

Genes (9):
Myt1, Syx5, Z600, trbl, CG14020, ase, RecQ5, stg, Cdc14
